Gene list: graves disease
Species: Homo sapiens
Database: Harmonizome dataset GAD Gene-Disease Associations
Description: An autoimmune disease of endocrine system that involves production of excessive amount of thyroid hormones, located_in thyroid gland. (Human Disease Ontology, DOID_12361)
Set type: disease
Association: gene-disease associations curated from genetic association studies
Measurement: genetic association by data aggregation from genome-wide association and other genetic association studies

Genes (58):
- CD274 (CD274 molecule)
- HLA-DRB1 (major histocompatibility complex, class II, DR beta 1)
- CYP1A1 (cytochrome P450 family 1 subfamily A member 1)
- TNF (tumor necrosis factor)
- ABCF1 (ATP binding cassette subfamily F member 1)
- GSTP1 (glutathione S-transferase pi 1)
- PSMB9 (proteasome 20S subunit beta 9)
- IL13 (interleukin 13)
- SELE (selectin E)
- TP53 (tumor protein p53)
- KIR3DL1 (killer cell immunoglobulin like receptor, three Ig domains and long cytoplasmic tail 1)
- KIR3DS1 (killer cell immunoglobulin like receptor, three Ig domains and short cytoplasmic tail 1)
- TGFB1 (transforming growth factor beta 1)
- NFKBIL1 (NFKB inhibitor like 1)
- THRB (thyroid hormone receptor beta)
- KIR2DS5 (killer cell immunoglobulin like receptor, two Ig domains and short cytoplasmic tail 5)
- IL4 (interleukin 4)
- ABO (ABO, alpha 1-3-N-acetylgalactosaminyltransferase and alpha 1-3-galactosyltransferase)
- NFKBIA (NFKB inhibitor alpha)
- BACH2 (BACH transcriptional regulator 2)
- KIR2DS1 (killer cell immunoglobulin like receptor, two Ig domains and short cytoplasmic tail 1)
- SCGB3A2 (secretoglobin family 3A member 2)
- VDR (vitamin D receptor)
- CD40 (CD40 molecule)
- IL1RN (interleukin 1 receptor antagonist)
- XRCC1 (X-ray repair cross complementing 1)
- KIR2DL1 (killer cell immunoglobulin like receptor, two Ig domains and long cytoplasmic tail 1)
- KIR2DL2 (killer cell immunoglobulin like receptor, two Ig domains and long cytoplasmic tail 2)
- IL1B (interleukin 1 beta)
- KIR2DL3 (killer cell immunoglobulin like receptor, two Ig domains and long cytoplasmic tail 3)
- ESR2 (estrogen receptor 2)
- GSTT1 (glutathione S-transferase theta 1)
- CYP2D6 (cytochrome P450 family 2 subfamily D member 6 (gene/pseudogene))
- GSTM1 (glutathione S-transferase mu 1)
- HLA-DQA1 (major histocompatibility complex, class II, DQ alpha 1)
- FCRL3 (Fc receptor like 3)
- PTPN12 (protein tyrosine phosphatase non-receptor type 12)
- KIR2DS2 (killer cell immunoglobulin like receptor, two Ig domains and short cytoplasmic tail 2)
- IL10 (interleukin 10)
- IL3 (interleukin 3)
- KIR2DL5A (killer cell immunoglobulin like receptor, two Ig domains and long cytoplasmic tail 5A)
- KIR2DS4 (killer cell immunoglobulin like receptor, two Ig domains and short cytoplasmic tail 4 (gene/pseudogene))
- KIR2DS3 (killer cell immunoglobulin like receptor, two Ig domains and short cytoplasmic tail 3)
- ITPR3 (inositol 1,4,5-trisphosphate receptor type 3)
- CTLA4 (cytotoxic T-lymphocyte associated protein 4)
- TSBP1 (testis expressed basic protein 1)
- PDCD1LG2 (programmed cell death 1 ligand 2)
- IL16 (interleukin 16)
- C4A (complement C4A (Chido/Rodgers blood group))
- PTPN22 (protein tyrosine phosphatase non-receptor type 22)
- HLA-DQB1 (major histocompatibility complex, class II, DQ beta 1)
- GC (GC vitamin D binding protein)
- TSHR (thyroid stimulating hormone receptor)
- APEX1 (apurinic/apyrimidinic endodeoxyribonuclease 1)
- HLA-B (major histocompatibility complex, class I, B)
- UCP2 (uncoupling protein 2)
- TG (thyroglobulin)
- PDCD1 (programmed cell death 1)
